# Severe dermatitis-multiple allergies-metabolic wasting syndrome ORPHA:369992

Organism: Homo sapiens
Source: Enrichr library Orphanet Augmented 2021
Set type: genes associated with a disease
Resource: http://www.orphadata.org/

Genes (102):
- LAMA3 (laminin subunit alpha 3)
- CRCT1 (cysteine rich C-terminal 1)
- GJB2 (gap junction protein beta 2)
- PTPN3 (protein tyrosine phosphatase non-receptor type 3)
- PRSS8 (serine protease 8)
- GRHL3 (grainyhead like transcription factor 3)
- FHIP1A (FHF complex subunit HOOK interacting protein 1A)
- KPRP (keratinocyte proline rich protein)
- SPRR2E (small proline rich protein 2E)
- GRHL1 (grainyhead like transcription factor 1)
- CALML3 (calmodulin like 3)
- LAD1 (ladinin 1)
- KIAA1217 (KIAA1217)
- PKP3 (plakophilin 3)
- KRT16 (keratin 16)
- EMP2 (epithelial membrane protein 2)
- SPRR2G (small proline rich protein 2G)
- EHF (ETS homologous factor)
- OVOL1 (ovo like transcriptional repressor 1)
- KRT6A (keratin 6A)
- TRIM29 (tripartite motif containing 29)
- IL22RA1 (interleukin 22 receptor subunit alpha 1)
- FAM25A (family with sequence similarity 25 member A)
- FOXN1 (forkhead box N1)
- SERPINB5 (serpin family B member 5)
- S100A14 (S100 calcium binding protein A14)
- DSC3 (desmocollin 3)
- DSP (desmoplakin)
- PERP (p53 apoptosis effector related to PMP22)
- ERBB2 (erb-b2 receptor tyrosine kinase 2)
- LPIN3 (lipin 3)
- PKP1 (plakophilin 1)
- SACK1B (scaffolding CK1 anchoring protein B)
- MYO5B (myosin VB)
- ADGRG6 (adhesion G protein-coupled receptor G6)
- RIPK4 (receptor interacting serine/threonine kinase 4)
- C1orf116 (chromosome 1 open reading frame 116)
- CBLC (Cbl proto-oncogene C)
- SH3D19 (SH3 domain containing 19)
- CLCA2 (chloride channel accessory 2)
- PGLYRP3 (peptidoglycan recognition protein 3)
- LRIG3 (leucine rich repeats and immunoglobulin like domains 3)
- GJB3 (gap junction protein beta 3)
- RHOD (ras homolog family member D)
- WFDC5 (WAP four-disulfide core domain 5)
- ADGRF4 (adhesion G protein-coupled receptor F4)
- GRHL2 (grainyhead like transcription factor 2)
- CLDN1 (claudin 1)
- CWH43 (cell wall biogenesis 43 C-terminal homolog)
- DSG1 (desmoglein 1)
- CDSN (corneodesmosin)
- GRB7 (growth factor receptor bound protein 7)
- CDH1 (cadherin 1)
- SDR9C7 (short chain dehydrogenase/reductase family 9C member 7)
- SH3RF2 (SH3 domain containing ring finger 2)
- SLURP1 (secreted LY6/PLAUR domain containing 1)
- SDC1 (syndecan 1)
- CALML5 (calmodulin like 5)
- SERPINB13 (serpin family B member 13)
- S100A7 (S100 calcium binding protein A7)
- IL20RA (interleukin 20 receptor subunit alpha)
- KLK8 (kallikrein related peptidase 8)
- DMKN (dermokine)
- KLK5 (kallikrein related peptidase 5)
- UNC93A (unc-93 homolog A)
- LGALS7 (galectin 7)
- EGFR (epidermal growth factor receptor)
- ESRP1 (epithelial splicing regulatory protein 1)
- RAB25 (RAB25, member RAS oncogene family)
- EPPK1 (epiplakin 1)
- KRTDAP (keratinocyte differentiation associated protein)
- IVL (involucrin)
- KRT6C (keratin 6C)
- SFN (stratifin)
- FGFR3 (fibroblast growth factor receptor 3)
- ESRP2 (epithelial splicing regulatory protein 2)
- ERBB3 (erb-b2 receptor tyrosine kinase 3)
- IRF6 (interferon regulatory factor 6)
- C11orf52 (chromosome 11 open reading frame 52)
- RNASE7 (ribonuclease A family member 7)
- SCEL (sciellin)
- SOWAHB (sosondowah ankyrin repeat domain family member B)
- YAP1 (Yes1 associated transcriptional regulator)
- KRT14 (keratin 14)
- CYP39A1 (cytochrome P450 family 39 subfamily A member 1)
- EPN3 (epsin 3)
- SPINK5 (serine peptidase inhibitor Kazal type 5)
- SPRR1B (small proline rich protein 1B)
- LY6D (lymphocyte antigen 6 family member D)
- SPRR1A (small proline rich protein 1A)
- TOM1L1 (target of myb1 like 1 membrane trafficking protein)
- ALDH3B2 (aldehyde dehydrogenase 3 family member B2)
- KRT6B (keratin 6B)
- LGALS7B (galectin 7B)
- LIPK (lipase family member K)
- MAL2 (mal, T cell differentiation protein 2)
- ANO1 (anoctamin 1)
- AZGP1 (alpha-2-glycoprotein 1, zinc-binding)
- PTPRF (protein tyrosine phosphatase receptor type F)
- ARHGEF16 (Rho guanine nucleotide exchange factor 16)
- EPB41L4B (erythrocyte membrane protein band 4.1 like 4B)
- PPL (periplakin)
